Set: regulation of innate immune response (GO:0045088)
Species: Caenorhabditis elegans
Database: WormEnrichr library GO Biological Process GeneRIF
Set type: genes linked to the term through PubMed papers that mention both

Genes (24):
atf-7, cebp-1, cebp-2, crn-7, daf-12, daf-16, dapk-1, elt-2, gcy-35, hsf-1, ilys-3, ins-11, irg-7, let-7, mir-233, mir-60, nhr-25, nipi-3, nuc-1, octr-1, phb-1, pmk-3, ptrn-1, rack-1
